Disease: dilated cardiomyopathy 1C
Species: Danio rerio
Database: Alliance of Genome Resources disease annotations
Description: A dilated cardiomyopathy that has material basis in mutation in the LDB3 gene on chromosome 10q23.2.
Identifier: DOID:0110423
Synonyms: CMD1C; CMDC1; dilated cardiomyopathy 1C with or without left ventricular noncompaction
Parent terms: is a autosomal dominant disease; is a dilated cardiomyopathy
Evidence codes: IEA electronic annotation

Associated genes (2):
- ldb3a (LIM domain binding 3a): implicated via orthology, IEA based on LDB3 (Hsa), Ldb3 (Mmu)
- ldb3b (LIM domain binding 3b): implicated via orthology, IEA based on LDB3 (Hsa)
